Organism: Danio rerio
Source: Alliance of Genome Resources disease annotations
Evidence codes: IEA electronic annotation

Associated genes (2):
- rbpja (recombination signal binding protein for immunoglobulin kappa J region a): implicated via orthology, IEA based on RBPJ (Hsa)
- rbpjb (recombination signal binding protein for immunoglobulin kappa J region b): implicated via orthology, IEA based on RBPJ (Hsa)

Disease: Adams-Oliver syndrome 3
An Adams-Oliver syndrome that has material basis in heterozygous mutation in the RBPJ gene on chromosome 4p15.2.
Identifier: DOID:0061179
Synonyms: AOS3; RBPJ-related condition
Parent terms: is a autosomal dominant disease; is a Adams-Oliver syndrome
